Set: GOCC_TRANSPORTER_COMPLEX
Species: Homo sapiens
Database: MSigDB 2026.2.Hs, GO cellular component
Description: transporter complex
Exact source: GO:1990351

Members (484):
ATP6V0A4, AKAP9, TRPC5, KCNJ4, SCNN1A, BEST2, KCNH5, AKAP6, KCNB2, CHRNA9, GRIN2A, GRIN1, SHISA6, SLC30A8, SLC3A1, ORAI1, KCNIP4, CACNG8, KCNB1, KCNE5, CACNG5, STXBP5, GRIK5, CACNA1B, KCND3,
ATP8B2, CACNB2, KCNA5, KCNJ9, RYR2, KCNQ5, EPS8, ATP11C, ABCC8, TRPC3, PKD1, ATP6V1C1, MT-CO1, CACNA1G, MT-ATP6, FECH, HCN3, KCNAB3, ATP5MG, TRPC4, NDUFAF2, ERGIC3, LRRC8D, COX6C, KCNC3,
ATP6V0E2, GRIK1, CACNA1F, CNGB3, NDUFB2, MT-ND6, NDUFA8, GRIN3B, NDUFC2, CHRNA4, SCN2B, SLC7A11, CACNA1D, NDUFA9, SLC30A7, VWC2L, ATP6AP2, ATP6V1F, MT-ND4, CATSPER2, CACNA1S, ATP5MJ, KCNC4, VWC2, SLC7A5,
CATSPERQ, GABRA4, ATP6V0A2, PRKACA, GRIK3, ATP10A, NDUFA10, VAMP2, KCNJ16, ATP5F1A, KCNG4, ATP5F1E, GRIN2D, GLRB, PKD1L1, NDUFB6, STAC3, CACNA1E, NDUFS4, CHRNA3, COX4I2, ATP5MK, KCNC1, CACNA2D2, MT-ND4L,
KCNF1, MCUB, ZACN, NDUFS2, NDUFV1, SLC30A1, CATSPER3, LRRC26, CACNG2, MT-ATP8, KCNJ2, PDE4D, KCNK4, SCN8A, ATP6V0B, HCN1, NDUFB11, STX1A, SCN1B, KCNG2, HTR3D, KCNH2, ATP6V1E2, CACNA2D3, CNTNAP2,
COXFA4, NDUFV2, CACNA2D1, ATP4B, SCN3A, CLTRN, CATSPERE, NDUFS3, NDUFA5, ATP5MGL, KCNN4, ERGIC2, TRPC6, KCNJ3, CDC50B, NDUFB9, SCN3B, SLC3A2, CCDC51, SCN11A, VMA22, ATP5MC3, ABCG8, CATSPERB, CTTN,
SCNN1G, SCN5A, LRRC8B, KCNIP3, CHRND, CACNA1I, ABHD12, GRIN2B, TRPV5, CACNG1, NDUFB3, ABCB10, NDUFA6, TCIRG1, SNAP25, ABCA2, CATSPER1, SLC2A1, KCNMB1, PTK2B, CACNG3, NDUFA7, ATP5F1B, NDUFS6, NRN1,
CHRNE, UQCR10, SCN9A, ATP6AP1, KCNMB2, OSBPL11, CNGB1, KCNMB4, KCNV2, LRRC8E, MT-ND5, MCU, ATP6V1D, KCNAB2, SLC30A5, GRIK2, KCNC2, ATP6V1A, CLCN7, LRRC38, CATSPERH, KCNJ8, GRIN2C, PEX13, COX6B1,
GABRB3, BCS1L, ATP5PB, ATP6V1B1, KCNJ5, CYC1, KCNA6, TRPC7, CATSPERG, CNIH2, SCNN1B, KCNMB3, CALM3, ATP6V1G1, UQCRC2, CNGA1, MPC2, ATP2A2, RYR1, MT-ND3, CACNG7, ATP5F1D, NDUFS8, ATP6V1B2, SESTD1,
ATP6V0E1, COX6A1, DPP10, PKD1L3, KCNA10, UQCRQ, HTR3C, ATP1A4, S100A9, MICU1, KCNE2, ATP5MC2, COX7C, FXYD4, NDUFB7, ABCB6, CDC50A, KCNG3, ATP6V1E1, CHRNG, NALCN, ATP5PD, CNGA3, SPAAR, ATP11A,
SLC6A19, UQCRFS1P1, ATP5F1EP2, ATP8A1, NALF1, MICU2, CACNA1H, SLC30A3, COX4I1, KCNS1, NDUFB4, CACHD1, CATSPERT, GRIK4, ANO6, ATP6V1G3, MICU3, MTCO2P12, OSBPL10, CHRNA1, ATP5PF, ATP5ME, HTR3B, ATP1A1, ATP6V1H,
CHRNA7, PKD2, KCNA4, RNASEK, CALM1, KCNK6, ABCB8, CPT1C, ATP1A2, SLC7A8, KCNJ6, ATP2A1, KCNJ13, COX8A, CHRNB2, NDUFA12, SLC9A1, SHISA8, SLC30A10, KCNMA1, KCNQ2, SLC7A10, NDUFA11, CHP2, COX7A2P2,
ATP6V0A1, KCNH4, KCNA2, LRRC55, KCNN1, SCN10A, NDUFC1, FXYD3, ASPH, ATP10B, SLC9A3, MT-CO3, CACNG6, CHRNA10, GRIA4, HCN4, SMDT1, KCNH1, CASQ2, CACNA2D4, GRIA3, RYR3, CACNA1A, ATP6V1G2, KCNG1,
ATP12A, ATP5PO, ATP8B4, SCNN1D, KCND2, COX7B2, ATP1B4, KCNS2, KCND1, LRRC8C, ATP8A2, VMA12, UQCRHL, SCN7A, HSPA2, NDUFB1, GLRA1, MT-ND2, LRRC8A, ATP6V1C2, KCNAB1, TRPV6, ATP1A3, CHP1, ABCG5,
ATP10D, ACE2, EFCAB9, CHRNB4, SACM1L, PTPA, UQCRFS1, CACNA1C, ATP1B2, COX7B, ABCC9, NDUFA13, KCNA3, KCNE4, ABCD4, TRPC1, SHISA9, DLG2, ATP8B1, OSTM1, OSBPL5, ABCB7, NDUFB8, COX6A2, SCN2A,
COX5A, NDUFC2-KCTD14, UNC79, NDUFAB1, NDUFA1, NDUFA3, HTR3A, COX6B2, KCNQ4, KCNK1, AMIGO1, CNGA4, CHRNB3, CATSPERZ, MT-CO2, GRID2, COX7A1, FKBP1B, SLC30A2, DLG4, COX5B, CHRFAM7A, CACNB1, UQCRC1, UNC80,
SLC30A6, TRPM4, GLRA3, CACNB3, SCN4B, NDUFA2, CNIH3, UQCRH, COX7A2, NDUFS5, ATP1B3, PDZK1IP1, CACNB4, UQCR11, MT-ND1, ATP5F1C, CHRNA2, KCNJ11, CHRNA6, PLN, OSBPL8, NDUFB10, ABHD6, KCNE1, NDUFS7,
SLC7A9, CATSPER4, KCNA1, GRID1, FKBP1A, KCNS3, SCN1A, KCNQ1, ATP8B3, KCNIP1, NDUFS1, GRIA1, ATP6V0D2, SLC30A4, TESC, DPP6, MT-CYB, UQCRB, KCNJ14, CATSPERD, SLC7A6, GABRG2, SCN4A, KCNIP2, GRIA2,
OSBPL9, LRRC52, ATP1B1, GRIN3A, FXYD2, PKD2L1, ATP5MC1, FXYD1, PDE4B, CHRNB1, HCN2, CHRNA5, OLFM3, KCNV1, PEX14, CACNG4, ATP5MF, NDUFB5, ATP6V0D1, KCNA7, CALM2, ATP6V0C, KCNQ3, BEST1, SLC7A7,
HTR3E, KCNE3, SLC5A2, CNGA2, ATP11B, OLFM2, COX8C, NDUFV3, COX7A2L
